# development variant WBPhenotype:0000518

Organism: Caenorhabditis elegans
Source: WormEnrichr library Phenotypes WormBase 2018
Set type: genes associated with a phenotype

Genes (46):
perm-3, lin-14, unc-62, tat-5, cdf-1, vbh-1, lin-23, rps-2, emc-6, rps-9, tat-4, F53H1.4, rab-7, sur-7, dcr-1, glp-1, elo-5, fzy-1, rpl-5, lag-1, alh-6, ama-1, rps-7, rpb-6, mum-1,
par-4, mei-2, emc-2, C36B1.14, rpl-4, rpb-5, K09H9.7, lin-12, rpl-3, tat-3, rab-1, abtm-1, eif-2alpha, tat-2, dhc-1, emc-1, sao-1, rpb-3, mum-3, mum-2, asd-2
